GO term: dense core granule priming
Species: Canis lupus familiaris
Database: Gene Ontology annotations
Description: A process that converts unprimed dense core granules (DCVs) to a pool of primed vesicles that are capable of fusing with the plasma membrane (fusion-competent) and thereby releasing their contents. Priming typically occurs after docking.
Identifier: GO:0061789
Synonyms: dense core vesicle priming; large dense-core vesicle priming; LDCV priming
Parent terms: is a protein-containing complex assembly; is a exocytic process; part of dense core granule exocytosis
Aspect: biological process
Evidence codes: IBA biological aspect of ancestor; IEA electronic annotation

Genes annotated directly (3):
- UNC13B (unc-13 homolog B): involved in, IEA
- UNC13A (unc-13 homolog A): involved in, IBA; IEA
- UNC13C (unc-13 homolog C): involved in, IBA; IEA
